Organism: Saccharomyces cerevisiae
Source: YeastCyc, ConsensusPathDB

Genes (3):
ACC1, BPL1, HFA1

Pathway: biotin-carboxyl carrier protein assembly
